Relations of Homo sapiens MOB3C in curated interaction databases, through Pathway Commons

MOB3C interacts with ACACA (BioGRID) [PMID 37536630]; ACLY (BioGRID) [PMID 37536630]; ACTA1 (BioGRID) [PMID 37536630]; ACTL6A (BioGRID) [PMID 37536630]; ACTR1A (BioGRID) [PMID 37536630]; AHCY (BioGRID) [PMID 37536630]; AHNAK (BioGRID) [PMID 37536630]; AIMP1 (BioGRID) [PMID 37536630]; ANXA1 (BioGRID) [PMID 37536630]; ANXA6 (BioGRID) [PMID 37536630]; APP (BioGRID) [PMID 21832049]; ASPH (BioGRID) [PMID 37536630]; ATL3 (BioGRID) [PMID 37536630]; ATP6V1A (BioGRID) [PMID 37536630]; BAG2 (BioGRID) [PMID 37536630]; BCAS2 (BioGRID) [PMID 37536630]; BOLA2 (BioGRID) [PMID 37536630]; BOLA2B (BioGRID) [PMID 37536630]; BSG (BioGRID) [PMID 37536630]; BTF3 (BioGRID) [PMID 37536630]; BUB3 (BioGRID) [PMID 37536630]; BZW1 (BioGRID) [PMID 37536630]; C18orf21 (BioGRID) [PMID 37536630]; CABCOCO1 (IntAct/BioGRID) [PMID 28514442, 33961781]; CAD (BioGRID) [PMID 37536630].
MOB3C interacts with CAT (BioGRID) [PMID 37536630]; CAV1 (BioGRID) [PMID 37536630]; CBX3 (BioGRID) [PMID 37536630]; CCAR2 (BioGRID) [PMID 37536630]; CCDC6 (BioGRID) [PMID 37536630]; CCT3 (BioGRID) [PMID 37536630]; CCT4 (BioGRID) [PMID 37536630]; CCT7 (BioGRID) [PMID 37536630]; CCT8 (BioGRID) [PMID 37536630]; CD44 (BioGRID) [PMID 37536630]; CDC37 (BioGRID) [PMID 37536630]; CDC5L (BioGRID) [PMID 37536630]; CDK1 (BioGRID) [PMID 37536630]; CDK13 (BioGRID) [PMID 37536630]; CDK6 (BioGRID) [PMID 37536630]; CDK9 (BioGRID) [PMID 37536630]; CDKN2AIP (BioGRID) [PMID 37536630]; CDV3 (BioGRID) [PMID 37536630]; CEP131 (BioGRID) [PMID 37536630]; CEP72 (BioGRID) [PMID 37536630]; CGN (BioGRID) [PMID 37536630]; CHD4 (BioGRID) [PMID 37536630]; CIAO1 (BioGRID) [PMID 37536630]; CIAO2A (BioGRID) [PMID 37536630]; CIAO2B (BioGRID) [PMID 37536630].
MOB3C interacts with CKAP5 (BioGRID) [PMID 37536630]; CKB (BioGRID) [PMID 37536630]; CLTA (BioGRID) [PMID 37536630]; CLTC (BioGRID) [PMID 37536630]; CLUH (BioGRID) [PMID 37536630]; CMTM3 (IntAct/BioGRID) [PMID 25416956]; COIL (BioGRID) [PMID 37536630]; COL5A2 (BioGRID) [PMID 37536630]; COL8A1 (BioGRID) [PMID 37536630]; COPB1 (BioGRID) [PMID 37536630]; COPE (BioGRID) [PMID 37536630]; COPG2 (BioGRID) [PMID 37536630]; COPS3 (BioGRID) [PMID 37536630]; COPS4 (BioGRID) [PMID 37536630]; CSDE1 (BioGRID) [PMID 37536630]; CSE1L (BioGRID) [PMID 37536630]; CTNNA1 (BioGRID) [PMID 37536630]; CTNNB1 (BioGRID) [PMID 37536630]; CTNND1 (BioGRID) [PMID 37536630]; CTPS1 (BioGRID) [PMID 37536630]; CUL4A (BioGRID) [PMID 37536630]; CWC22 (BioGRID) [PMID 37536630]; CYFIP1 (BioGRID) [PMID 37536630]; DARS1 (BioGRID) [PMID 37536630]; DCTN1 (BioGRID) [PMID 37536630].
MOB3C interacts with DCTN2 (BioGRID) [PMID 37536630]; DDB1 (BioGRID) [PMID 37536630]; DDOST (BioGRID) [PMID 37536630]; DDX1 (BioGRID) [PMID 37536630]; DDX24 (BioGRID) [PMID 37536630]; DHX36 (BioGRID) [PMID 37536630]; DNAJA1 (BioGRID) [PMID 37536630]; DNAJA2 (BioGRID) [PMID 37536630]; DNAJC7 (BioGRID) [PMID 37536630]; DNMT1 (BioGRID) [PMID 37536630]; DOCK11 (BioGRID) [PMID 37536630]; DOCK6 (BioGRID) [PMID 37536630]; DOCK7 (BioGRID) [PMID 37536630]; DSG2 (BioGRID) [PMID 37536630]; DSP (BioGRID) [PMID 37536630]; DYNC1H1 (BioGRID) [PMID 37536630]; DYNC1I2 (BioGRID) [PMID 37536630]; EEA1 (BioGRID) [PMID 37536630]; EIF2S1 (BioGRID) [PMID 37536630]; EIF2S2 (BioGRID) [PMID 37536630]; EIF4G2 (BioGRID) [PMID 37536630]; ELL (BioGRID) [PMID 37536630]; ELOB (BioGRID) [PMID 37536630]; ELOC (BioGRID) [PMID 37536630]; ENO1 (BioGRID) [PMID 37536630].
MOB3C interacts with EPB41L2 (BioGRID) [PMID 37536630]; EPPK1 (BioGRID) [PMID 37536630]; EPRS1 (BioGRID) [PMID 37536630]; ERCC5 (BioGRID) [PMID 37536630]; ESYT1 (BioGRID) [PMID 37536630]; ESYT2 (BioGRID) [PMID 37536630]; EXOSC2 (BioGRID) [PMID 37536630]; EXOSC6 (BioGRID) [PMID 37536630]; EZR (BioGRID) [PMID 37536630]; FAF2 (BioGRID) [PMID 37536630]; FAM118A (IntAct/BioGRID) [PMID 25416956, 29892012]; FARP1 (BioGRID) [PMID 37536630]; FASN (BioGRID) [PMID 37536630]; FBXO7 (BioGRID) [PMID 27503909]; FERMT2 (BioGRID) [PMID 37536630]; FKBP4 (BioGRID) [PMID 37536630]; FKBP8 (BioGRID) [PMID 37536630]; G3BP1 (BioGRID) [PMID 37536630]; G3BP2 (BioGRID) [PMID 37536630]; GAPDH (BioGRID) [PMID 37536630]; GATAD2B (BioGRID) [PMID 37536630]; GCN1 (BioGRID) [PMID 37536630]; GMPS (BioGRID) [PMID 37536630]; GPI (BioGRID) [PMID 37536630]; GSPT1 (BioGRID) [PMID 37536630].
MOB3C interacts with GSPT2 (BioGRID) [PMID 37536630]; GTF3C1 (BioGRID) [PMID 37536630]; GTF3C4 (BioGRID) [PMID 37536630]; GTF3C5 (BioGRID) [PMID 37536630]; HARS2 (BioGRID) [PMID 37536630]; HCFC1 (BioGRID) [PMID 37536630]; HDAC1 (BioGRID) [PMID 37536630]; HDAC2 (BioGRID) [PMID 37536630]; HMGB1 (BioGRID) [PMID 37536630]; HSP90AA1 (BioGRID) [PMID 37536630]; HSP90AB1 (BioGRID) [PMID 37536630]; HSPA4 (BioGRID) [PMID 37536630]; HSPH1 (BioGRID) [PMID 37536630]; HUWE1 (BioGRID) [PMID 37536630]; IARS1 (BioGRID) [PMID 37536630]; IKZF4 (IntAct/BioGRID) [PMID 32296183]; ILVBL (BioGRID) [PMID 37536630]; INF2 (BioGRID) [PMID 37536630]; IPO5 (BioGRID) [PMID 37536630]; JPT1 (BioGRID) [PMID 37536630]; JUP (BioGRID) [PMID 37536630]; KANK2 (IntAct/BioGRID) [PMID 32296183]; KARS1 (BioGRID) [PMID 37536630]; KDM1A (BioGRID) [PMID 37536630]; KDM3B (BioGRID) [PMID 37536630].
MOB3C interacts with KIAA0753 (BioGRID) [PMID 37536630]; KIF4A (BioGRID) [PMID 37536630]; KIF5B (BioGRID) [PMID 37536630]; KRT40 (IntAct/BioGRID) [PMID 25416956]; KTN1 (BioGRID) [PMID 37536630]; LARP1 (BioGRID) [PMID 37536630]; LARS1 (BioGRID) [PMID 37536630]; LATS1 (BioGRID) [PMID 19739119]; LATS2 (BioGRID) [PMID 19739119]; LDHA (BioGRID) [PMID 37536630]; LDHB (BioGRID) [PMID 37536630]; LRRFIP1 (BioGRID) [PMID 37536630]; MAGED2 (BioGRID) [PMID 37536630]; MAP4 (BioGRID) [PMID 37536630]; MAP4K4 (BioGRID) [PMID 37536630]; MARS1 (BioGRID) [PMID 37536630]; MAT2B (BioGRID) [PMID 37536630]; MAU2 (IntAct/BioGRID) [PMID 28514442, 33961781]; MCM2 (BioGRID) [PMID 37536630]; MCM3 (BioGRID) [PMID 37536630]; MCM4 (BioGRID) [PMID 37536630]; MCM5 (BioGRID) [PMID 37536630]; MCM6 (BioGRID) [PMID 37536630]; MCM7 (BioGRID) [PMID 37536630]; MDN1 (BioGRID) [PMID 37536630].
MOB3C interacts with MFN1 (BioGRID) [PMID 37536630]; MIA2 (BioGRID) [PMID 37536630]; MIA3 (BioGRID) [PMID 37536630]; MINK1 (BioGRID) [PMID 37536630]; MMS19 (BioGRID) [PMID 37536630]; MRPS7 (BioGRID) [PMID 37536630]; MSH2 (BioGRID) [PMID 37536630]; MSH6 (BioGRID) [PMID 37536630]; MTA1 (BioGRID) [PMID 37536630]; MTA2 (BioGRID) [PMID 37536630]; MTHFD1 (BioGRID) [PMID 37536630]; MTREX (BioGRID) [PMID 37536630]; MYOF (BioGRID) [PMID 37536630]; NAP1L4 (BioGRID) [PMID 37536630]; NASP (BioGRID) [PMID 37536630]; NCAPD2 (BioGRID) [PMID 37536630]; NCAPH (BioGRID) [PMID 37536630]; NDUFS3 (BioGRID) [PMID 37536630]; NELFB (BioGRID) [PMID 37536630]; NEPRO (BioGRID) [PMID 37536630]; NOP53 (BioGRID) [PMID 37536630]; NSF (BioGRID) [PMID 37536630]; NSUN2 (BioGRID) [PMID 37536630]; NT5C2 (IntAct/BioGRID) [PMID 25416956]; NUFIP2 (BioGRID) [PMID 37536630].
MOB3C interacts with NUP155 (BioGRID) [PMID 37536630]; OGT (BioGRID) [PMID 37536630]; PAICS (BioGRID) [PMID 37536630]; PAK2 (BioGRID) [PMID 37536630]; PARP1 (BioGRID) [PMID 37536630]; PCMT1 (BioGRID) [PMID 37536630]; PCNA (BioGRID) [PMID 37536630]; PCYT1A (IntAct/BioGRID) [PMID 32296183]; PDCD5 (BioGRID) [PMID 37536630]; PDE3A (BioGRID) [PMID 37536630]; PDS5A (BioGRID) [PMID 37536630]; PEG10 (BioGRID) [PMID 37536630]; PFDN1 (BioGRID) [PMID 37536630]; PFDN2 (BioGRID) [PMID 37536630]; PFDN6 (BioGRID) [PMID 37536630]; PGRMC1 (BioGRID) [PMID 37536630]; PHGDH (BioGRID) [PMID 37536630]; PICK1 (IntAct/BioGRID) [PMID 32296183]; PKM (BioGRID) [PMID 37536630]; POLR1C (BioGRID) [PMID 37536630]; POLR1F (BioGRID) [PMID 37536630]; POLR2B (BioGRID) [PMID 37536630]; POP1 (BioGRID) [PMID 37536630]; POP4 (BioGRID) [PMID 37536630]; POP7 (BioGRID) [PMID 37536630].
MOB3C interacts with POR (BioGRID) [PMID 37536630]; PPP2CB (BioGRID) [PMID 37536630]; PPP2R1A (BioGRID) [PMID 37536630]; PPP2R2A (BioGRID) [PMID 37536630]; PPP6R1 (BioGRID) [PMID 37536630]; PPP6R2 (BioGRID) [PMID 37536630]; PRKAR1A (BioGRID) [PMID 37536630]; PRKAR2A (BioGRID) [PMID 37536630]; PRKDC (BioGRID) [PMID 37536630]; PRPF19 (BioGRID) [PMID 37536630]; PSMA2 (BioGRID) [PMID 37536630]; PSMA3 (BioGRID) [PMID 37536630]; PSMA4 (BioGRID) [PMID 37536630]; PSMA5 (BioGRID) [PMID 37536630]; PSMA6 (BioGRID) [PMID 37536630]; PSMA7 (BioGRID) [PMID 37536630]; PSMB4 (BioGRID) [PMID 37536630]; PSMB5 (BioGRID) [PMID 37536630]; PSMB6 (BioGRID) [PMID 37536630]; PSMC1 (BioGRID) [PMID 37536630]; PSMC2 (BioGRID) [PMID 37536630]; PSMC3 (BioGRID) [PMID 37536630]; PSMC4 (BioGRID) [PMID 37536630]; PSMC5 (BioGRID) [PMID 37536630]; PSMC6 (BioGRID) [PMID 37536630].
MOB3C interacts with PSMD1 (BioGRID) [PMID 37536630]; PSMD11 (BioGRID) [PMID 37536630]; PSMD12 (BioGRID) [PMID 37536630]; PSMD13 (BioGRID) [PMID 37536630]; PSMD14 (BioGRID) [PMID 37536630]; PSMD3 (BioGRID) [PMID 37536630]; PSMD6 (BioGRID) [PMID 37536630]; PSMD7 (BioGRID) [PMID 37536630]; PSME3 (BioGRID) [PMID 37536630]; PTPN14 (BioGRID) [PMID 37536630]; PTPN21 (IntAct/BioGRID) [PMID 32296183]; QARS1 (BioGRID) [PMID 37536630]; RAB10 (BioGRID) [PMID 37536630]; RAB14 (BioGRID) [PMID 37536630]; RAB35 (BioGRID) [PMID 37536630]; RANBP2 (BioGRID) [PMID 37536630]; RARS1 (BioGRID) [PMID 37536630]; RBX1 (BioGRID) [PMID 37536630]; RCN2 (BioGRID) [PMID 37536630]; RCOR1 (BioGRID) [PMID 37536630]; RCOR3 (BioGRID) [PMID 37536630]; RDH11 (BioGRID) [PMID 37536630]; RELCH (BioGRID) [PMID 37536630]; RFC3 (BioGRID) [PMID 37536630]; RFC4 (BioGRID) [PMID 37536630].
MOB3C interacts with RNF20 (BioGRID) [PMID 37536630]; ROBO1 (BioGRID) [PMID 37536630]; RPA1 (BioGRID) [PMID 37536630]; RPL14 (BioGRID) [PMID 37536630]; RPN2 (BioGRID) [PMID 37536630]; RPP14 (BioGRID) [PMID 37536630]; RPP25 (BioGRID) [PMID 37536630]; RPP25L (BioGRID) [PMID 37536630]; RPP30 (BioGRID) [PMID 37536630]; RPP38 (BioGRID) [PMID 37536630]; RPP40 (BioGRID) [PMID 37536630]; RTCB (BioGRID) [PMID 37536630]; RUVBL1 (BioGRID) [PMID 37536630]; RUVBL2 (BioGRID) [PMID 37536630]; RWDD4 (BioGRID) [PMID 33961781]; S100A10 (BioGRID) [PMID 37536630]; SART3 (BioGRID) [PMID 37536630]; SCCPDH (BioGRID) [PMID 37536630]; SEC16A (BioGRID) [PMID 37536630]; SEPTIN2 (BioGRID) [PMID 37536630]; SEPTIN7 (BioGRID) [PMID 37536630]; SEPTIN9 (BioGRID) [PMID 37536630]; SF3B6 (BioGRID) [PMID 37536630]; SIAH1 (IntAct/BioGRID) [PMID 25416956]; SIPA1L1 (BioGRID) [PMID 37536630].
MOB3C interacts with SKP1 (BioGRID) [PMID 37536630]; SLC4A7 (BioGRID) [PMID 37536630]; SMARCA4 (BioGRID) [PMID 37536630]; SMARCC1 (BioGRID) [PMID 37536630]; SMARCD1 (BioGRID) [PMID 37536630]; SMARCE1 (BioGRID) [PMID 37536630]; SMC1A (BioGRID) [PMID 37536630]; SMC2 (BioGRID) [PMID 37536630]; SMC3 (BioGRID) [PMID 37536630]; SMC4 (BioGRID) [PMID 37536630]; SNRPA1 (BioGRID) [PMID 37536630]; SPATS2 (BioGRID) [PMID 37536630]; SPECC1 (BioGRID) [PMID 37536630]; SPTLC1 (BioGRID) [PMID 37536630]; SRP68 (BioGRID) [PMID 37536630]; SRP72 (BioGRID) [PMID 37536630]; SRP9 (BioGRID) [PMID 37536630]; SRPK1 (BioGRID) [PMID 37536630]; SRPRA (BioGRID) [PMID 37536630]; SSB (BioGRID) [PMID 37536630]; ST13 (BioGRID) [PMID 37536630]; STAT3 (BioGRID) [PMID 37536630]; STIP1 (BioGRID) [PMID 37536630]; STON2 (BioGRID) [PMID 37536630]; STRAP (BioGRID) [PMID 37536630].
MOB3C interacts with SUPT5H (BioGRID) [PMID 37536630]; TARS1 (BioGRID) [PMID 37536630]; TDO2 (IntAct/BioGRID) [PMID 25416956]; TFAP2A (IntAct) [PMID 24835590]; TFCP2 (IntAct/BioGRID) [PMID 25416956]; TLN1 (BioGRID) [PMID 37536630]; TMPO (BioGRID) [PMID 37536630]; TNIP1 (IntAct/BioGRID) [PMID 25416956]; TNKS1BP1 (BioGRID) [PMID 37536630]; TNPO1 (BioGRID) [PMID 37536630]; TPI1 (BioGRID) [PMID 37536630]; TPR (BioGRID) [PMID 37536630]; TRIM25 (BioGRID) [PMID 29117863]; TRIP12 (BioGRID) [PMID 37536630]; TSR1 (BioGRID) [PMID 37536630]; TUBB2A (BioGRID) [PMID 37536630]; TUBB6 (BioGRID) [PMID 37536630]; TYMS (BioGRID) [PMID 37536630]; UBA1 (BioGRID) [PMID 37536630]; UBAP2L (BioGRID) [PMID 37536630]; UBQLN1 (BioGRID) [PMID 37536630]; UBR4 (BioGRID) [PMID 37536630]; UBR5 (BioGRID) [PMID 37536630]; UFL1 (BioGRID) [PMID 37536630]; USO1 (BioGRID) [PMID 37536630].
MOB3C interacts with USP15 (BioGRID) [PMID 37536630]; USP47 (BioGRID) [PMID 37536630]; USP7 (BioGRID) [PMID 37536630]; USP9X (BioGRID) [PMID 37536630]; VAMP3 (BioGRID) [PMID 37536630]; VANGL1 (BioGRID) [PMID 37536630]; VARS1 (BioGRID) [PMID 37536630]; VCL (BioGRID) [PMID 37536630]; WDHD1 (BioGRID) [PMID 37536630]; WDR12 (BioGRID) [PMID 37536630]; XPO1 (BioGRID) [PMID 37536630]; XRCC6 (BioGRID) [PMID 37536630]; YWHAE (BioGRID) [PMID 37536630]; YWHAQ (BioGRID) [PMID 37536630]; YWHAZ (BioGRID) [PMID 37536630]; ZBTB10 (IntAct/BioGRID) [PMID 25416956, 29892012].